# ATL2

Organism: Homo sapiens
Source: Enrichr library BioPlex 2017
Set type: proteins that physically interact with the named protein or belong to its complex
Resource: http://bioplex.hms.harvard.edu/

Genes (14):
C5AR2, CD79B, CHRM3, CNGA3, COPG1, DPEP1, FPR2, IL1R2, LPAR6, MAS1, P2RY8, SLC15A1, SLC22A6, SLC2A12
